abnormal mitotic spindle
Schizosaccharomyces pombe, PomBase single-locus phenotype annotations

A physical cellular phenotype in which the position or morphology of the mitotic spindle is abnormal.

Identifier: FYPO:0000338
Synonyms: abnormal mitotic spindle during vegetative growth; mitotic spindle defects
Parent terms: is a abnormal spindle; is a abnormal subcellular component during vegetative growth
Child terms with annotated genes: monopolar mitotic spindle (30); abnormal bipolar mitotic spindle (62); mitotic spindle absent from cell (5); separate mitotic half spindles present (9); multiple mitotic spindles (2); mislocalized mitotic spindle (3); abnormal cell cycle arrest in mitotic M phase with abnormal spindle (1); multipolar mitotic spindle (8); mitotic spindle microtubules detached from spindle pole body (1); decreased protein level at mitotic spindle (2); increased protein level at mitotic spindle (1); misoriented mitotic spindle (4)

Genes whose perturbation gives this phenotype (14):
- prp17 (Prp19 complex WD repeat protein Prp17): prp17+ (wild_type, Overexpression, microscopy) PMID:15797925
- gtb1 (gamma-tubulin): gtb1+ (wild_type, Knockdown, microscopy) PMID:1770000
- plo1 (Polo kinase Plo1): plo1+ (wild_type, Overexpression, microscopy) PMID:7744248; plo1-24c (unknown, Not assayed or wild type, microscopy) PMID:24963130
- cut11 (spindle pole body docking protein Cut11): cut11-6 (amino_acid_mutation, Not assayed or wild type, microscopy) PMID:25103238
- mal3 (microtubule-binding protein Mal3): mal3-Q89R (amino_acid_mutation, Not assayed or wild type, microscopy) PMID:22134091
- nda3 (beta-1 tubulin): nda3-KM311 (amino_acid_mutation, Not assayed or wild type, microscopy) PMID:6094012
- alp7 (kinetochore-associated protein Alp7): mia1-MutNES4 (amino_acid_mutation, microscopy) PMID:19606211
- alp41 (GTP-binding protein involved in beta-tubulin folding Alp41): alp41-5 (amino_acid_mutation, Not assayed or wild type, microscopy) PMID:23576550
- cam1 (calmodulin): cam1-E14 (amino_acid_mutation, Not assayed or wild type, microscopy) PMID:9264467
- spc7 (outer kinetochore KNL network protein, KNL-1 family member, blinkin, Spc7): spc7-23 (nucleotide_mutation, Not assayed or wild type, microscopy) PMID:17442892
- aat1 (amino acid permease): aat1+ (wild_type, Overexpression, microscopy) PMID:15797925
- pol1 (DNA-directed DNA polymerase alpha catalytic subunit POL1): pol1delta (deletion, microscopy) PMID:8537450
- apq12 (nuclear membrane organization protein Apq12): apq12delta (deletion, microscopy) PMID:22042620
- fin1 (NIMA-like serine/threonine protein kinase Fin1): fin1-A5 (amino_acid_mutation, Not assayed or wild type, microscopy) PMID:12065422; fin1-ts1 (amino_acid_mutation, Not assayed or wild type, microscopy) PMID:12065422

Further genes annotated to more specific terms (79):
- mal2 (kinetochore protein mal2)
- kms2 (protein Kms2)
- klp8 (kinesin-like protein Klp8)
- mcl1 (DNA polymerase alpha accessory factor Mcl1)
- alp16 (gamma tubulin complex GCP6 subunit Alp16)
- wee1 (protein kinase Wee1)
- ucp3 (GTPase-activating protein Ucp3)
- rng2 (IQ motif containing GTPase activating protein)
- imp1 (importin alpha family nuclear import signal receptor adaptor Imp1)
- swi6 (heterochromatin (HP1) family chromodomain protein Swi6)
- pab1 (serine/threonine protein phosphatase PP2A regulatory subunit B-55 Pab1)
- mad2 (mitotic spindle checkpoint protein Mad2)
- ppc89 (protein Ppc89)
- ptp4 (phosphatidate cytidylyltransferase Ptp4)
- klp9 (kinesin-6 family microtubule motor protein Klp9)
- int6 (translation initiation factor)
- csi2 (protein Csi2)
- dcn1 (neddylation protein Dcn1)
- scn1 (tRNA-Ala)
- alp21 (tubulin-specific chaperone cofactor E)
- dis1 (TOG/XMAP215 microtubule plus end tracking polymerase Dis1)
- mis4 (adherin Mis4)
- cut7 (kinesin-5 family plus-end directed microtubule motor, bimC subfamily Cut7)
- raf1 (CLRC ubiquitin ligase complex WD repeat subunit Raf1/Dos1)
- sim3 (CENP-A chaperone, NASP family, Sim3)
- sim4 (kinetochore protein sim4)
- dsk2 (ubiquitin domain-containing protein Dsk2)
- cdc20 (DNA polymerase epsilon catalytic subunit Cdc20)
- orb6 (serine/threonine protein kinase Orb6)
- dam1 (DASH complex subunit Dam1)
- mis6 (centromere connector protein mis6)
- mis12 (MIS12/MIND complex Mis12)
- nop58 (U3 snoRNP protein Nop58)
- pcr1 (DNA-binding transcription factor Pcr1)
- peg1 (CLASP family microtubule-associated protein)
- tea1 (cell end marker Tea1)
- clp1 (Cdc14 family protein phosphatase Clp1)
- msd1 (microtubule-anchoring factor Msd1)
- mra1 (18S rRNA pseudouridine methyltransferase Mra1)
- skb15 (p21-activated protein kinase inhibitor Skb15)
- mto1 (gamma tubulin complex linker Mto1)
- pim1 (RCC1 family Ran GEF)
- dad2 (DASH complex subunit Dad2)
- pcp1 (gamma tubulin complex linker, pericentrin/kendrin Pcp1)
- sad1 (protein Sad1)
- asp1 (inositol hexakisphosphate kinase/inositol pyrophosphate synthase)
- moe1 (translation initiation factor eIF3d)
- ubp16 (ubiquitin hydrolase Ubp16)
- cut12 (protein Cut12)
- ppa2 (serine/threonine protein phosphatase PP2A catalytic subunit Ppa2)
- rsp1 (random septum position protein, DNAJ domain protein Rsp1)
- brr6 (nuclear envelope protein Brr6/Brl1)
- cdc31 (centrin)
- raf2 (CLRC ubiquitin ligase complex subunit Raf2)
- ark1 (aurora kinase)
- bir1 (survivin Bir1)
- cbf11 (DNA-binding transcription factor, CBF1/Su(H)/LAG-1 family Cbf11)
- skp1 (SCF ubiquitin ligase complex subunit Skp1)
- nuc2 (anaphase-promoting complex TPR lobe subcomplex subunit Apc3)
- ani1 (FKBP-type peptidyl-prolyl cis-trans isomerase)
- atb2 (tubulin alpha 2)
- pkl1 (kinesin-14 family minus-end directed microtubule motor Pkl1)
- hhp1 (serine/threonine protein kinase (CK1 family) Hhp1)
- klp6 (kinesin-8 family plus-end directed microtubule motor Klp6)
- alp14 (microtubule polymerase alp14)
- dis3 (3'-5' exoribonuclease subunit Dis3)
- fbh1 (DNA helicase I, ubiquitin ligase F-box adaptor Fbh1)
- cdc48 (AAA family ATPase CDC48)
- SPOM_SPBC887.17 (transmembrane transporter)
- klp5 (kinesin-8 family plus-end directed microtubule motor Klp5)
- mzt1 (putative mitotic spindle organizing protein Mzt1)
- alp4 (gamma tubulin complex GCP2 subunit Alp4)
- ase1 (antiparallel microtubule cross-linking factor Ase1)
- csi1 (protein Csi1)
- shk1 (PAK-like kinase Shk1)
- wip1 (CENP-W family protein Wip1)
- acr1 (RNA polymerase I upstream activation factor complex subunit Acr1)
- klp2 (kinesin-14 family minus-end directed microtubule motor Klp2)
- cnp1 (centromere-specific histone H3 CENP-A)
